# regulation of organelle assembly

Organism: Drosophila melanogaster
Source: Gene Ontology annotations
Aspect: biological process
Evidence codes: IBA biological aspect of ancestor

Any process that modulates the frequency, rate or extent of organelle assembly.

Genes annotated directly (2):
- Mer (Merlin): involved in, IBA
- Moe (Moesin): involved in, IBA

Further genes annotated to more specific terms (39):
- Aduk (Another Drosophila Unc-51-like kinase)
- Alms1a (Alstrom syndrome 1a)
- AMPKalpha (AMP-activated protein kinase alpha subunit)
- Atx2 (Ataxin-2)
- aux (auxilin)
- Cep97 (Centrosomal protein 97kDa)
- CG17816 (uncharacterized protein)
- CG3213 (uncharacterized protein)
- CG33288 (uncharacterized protein)
- CG7218 (uncharacterized protein)
- CG7420 (uncharacterized protein)
- CG8851 (uncharacterized protein)
- Cnb (Centrobin)
- DCP1 (Decapping protein 1)
- DCP2 (Decapping protein 2)
- dsx-c73A (doublesex cognate 73A)
- Gorab (Golgin, RAB6 interacting)
- Hecw (Hecw ubiquitin protein ligase)
- Lrrk (Leucine-rich repeat kinase)
- mad2 (mad2)
- Mgtor (Megator)
- mir-1 (mir-1 stem loop)
- mir-980 (mir-980 stem loop)
- Mnat9 (microtubule-associated Nat9)
- mora (morgana)
- ncd (non-claret disjunctional)
- Nedd4 (Nedd4)
- PAN2 (Poly(A)-binding protein-dependent poly(A) ribonuclease 2)
- PAN3 (Poly(A) specific ribonuclease subunit PAN3)
- pcm (pacman)
- plu (plutonium)
- png (pan gu)
- Rab3GAP1 (RAB3 GTPase activating protein subunit 1)
- Rcc1 (Regulator of chromosome condensation 1)
- SAK (Sak kinase)
- slmb (supernumerary limbs)
- stau (staufen)
- Synj (Synaptojanin)
- tws (twins)

Identifier: GO:1902115
Parent terms: is a regulation of organelle organization; is a regulation of cellular component biogenesis
Regulates: regulates organelle assembly
Child terms with annotated genes: regulation of cytoplasmic mRNA processing body assembly (9); regulation of centriole replication (6); regulation of cytoplasmic stress granule assembly (2); regulation of spindle assembly (9); regulation of cilium assembly (6); negative regulation of organelle assembly (7); positive regulation of organelle assembly (12); regulation of cardiac myofibril assembly (2); regulation of autophagosome assembly (6)
